# R-loop processing

Organism: Sus scrofa
Source: Gene Ontology annotations
Aspect: biological process
Evidence codes: IEA electronic annotation

A DNA metabolic process that results in the disassembly of R-loops. R-loops are three-stranded nucleic acid structures consisitng of an RNA:DNA heteroduplex and a looped-out non-template strand. Aberrant formation and persistence of R-loops block transcription elongation and cause DNA damage. Mechanisms that resolve R-loops are essential for genome stability.

Genes annotated directly: involved in, IEA (6):
RAD54L2, RAD50, DDX21, NFAT5, DDX23, MRE11

Identifier: GO:0062176
Synonyms: R-loop disassembly
Parent terms: is a chromatin remodeling
